Compound: NCGC00029283
Species: Homo sapiens
Database: Probes & Drugs

Targets (8):
- BCL2A1 (BCL2 related protein A1): biochemical pActivity 5.38
- BLM (BLM RecQ like helicase): biochemical pActivity 4.9
- CASP1 (caspase 1): biochemical pActivity 4.9
- HSD17B10 (hydroxysteroid 17-beta dehydrogenase 10): biochemical pActivity 5.0
- POLB (DNA polymerase beta): biochemical pActivity 5.65
- PTPN7 (protein tyrosine phosphatase non-receptor type 7): biochemical pActivity 5.66
- REP: biochemical pActivity 4.1
- WRN (WRN RecQ like helicase): biochemical pActivity 5.26
